HNRNPA1L2 (Homo sapiens): relations recorded in curated interaction databases

HNRNPA1L2 interacts with ACE2 (BioGRID) [PMID 36584595]; ADARB1 (BioGRID) [PMID 32433965]; BZW1 (BioGRID) [PMID 22939629]; C10orf88 (BioGRID) [PMID 33961781]; CARD9 (BioGRID) [PMID 33961781]; CATIP (BioGRID) [PMID 33961781]; CBX1 (IntAct/BioGRID) [PMID 20360068]; CEP95 (IntAct/BioGRID) [PMID 30021884]; CFDP1 (IntAct/BioGRID) [PMID 30021884]; CHMP4B (BioGRID) [PMID 31586073]; CIT (BioGRID) [PMID 31586073]; CLIP1 (BioGRID) [PMID 34079125]; COX15 (IntAct/BioGRID) [PMID 29128334]; CREG1 (BioGRID) [PMID 33961781]; CRY1 (BioGRID) [PMID 33961781]; CT45A5 (BioGRID) [PMID 33961781]; CYGB (BioGRID) [PMID 33961781]; CYP2C9 (IntAct/BioGRID) [PMID 30021884]; DLST (IntAct/BioGRID) [PMID 29128334]; DNM1L (IntAct/BioGRID) [PMID 29128334]; DOCK6 (IntAct/BioGRID) [PMID 30021884]; DUSP14 (BioGRID) [PMID 28675297]; DUX4 (IntAct/BioGRID) [PMID 26816005]; DYNC2H1 (IntAct/BioGRID) [PMID 30021884]; ECT2 (BioGRID) [PMID 31586073].
HNRNPA1L2 interacts with EGFR (IntAct/BioGRID) [PMID 31980649]; ERCC6L2 (IntAct/BioGRID) [PMID 30021884]; ESR1 (IntAct/BioGRID) [PMID 21182205]; EXOC3 (IntAct/BioGRID) [PMID 30021884]; EZR (BioGRID) [PMID 34079125]; FDPS (BioGRID) [PMID 26344197]; FYN (IntAct/BioGRID) [PMID 31980649]; FZR1 (BioGRID) [PMID 33306668]; GUCD1 (BioGRID) [PMID 33961781]; HEXIM1 (BioGRID) [PMID 29845934]; HLTF (BioGRID) [PMID 33961781]; HNRNPA0 (IntAct/BioGRID) [PMID 30021884]; HNRNPA1 (IntAct/BioGRID) [PMID 26186194, 28514442, 33961781]; HNRNPA2B1 (IntAct/BioGRID) [PMID 30021884]; HNRNPA3 (IntAct/BioGRID) [PMID 22939629, 30021884]; HNRNPC (IntAct/BioGRID) [PMID 30021884]; HNRNPD (IntAct/BioGRID) [PMID 30021884]; HNRNPDL (IntAct/BioGRID) [PMID 30021884]; HNRNPF (BioGRID) [PMID 26344197]; HNRNPH1 (BioGRID) [PMID 26344197]; HNRNPH2 (BioGRID) [PMID 26344197]; HNRNPH3 (BioGRID) [PMID 26344197]; HSD17B10 (IntAct/BioGRID) [PMID 29128334]; HSPA5 (IntAct/BioGRID) [PMID 24189400]; HTR1A (BioGRID) [PMID 35199941].
HNRNPA1L2 interacts with HTRA4 (IntAct/BioGRID) [PMID 31470122]; IFI16 (BioGRID) [PMID 31665637]; IQCG (IntAct/BioGRID) [PMID 30021884]; JUN (IntAct) [PMID 25609649]; KIF14 (IntAct/BioGRID) [PMID 26496610, 31586073]; KIF20A (BioGRID) [PMID 31586073]; KIF23 (BioGRID) [PMID 31586073]; KRT14 (BioGRID) [PMID 33961781]; KTN1 (IntAct/BioGRID) [PMID 30021884]; L3HYPDH (BioGRID) [PMID 35831314]; LARP7 (BioGRID) [PMID 29845934]; LGALS9B (BioGRID) [PMID 33961781]; LMNA (BioGRID) [PMID 25948554]; MAP4K2 (BioGRID) [PMID 32640226]; MATR3 (IntAct/BioGRID) [PMID 30021884]; MCM2 (BioGRID) [PMID 25963833]; MCM5 (BioGRID) [PMID 25963833]; MEPCE (BioGRID) [PMID 29845934]; MGAT4C (IntAct/BioGRID) [PMID 30021884]; MIA3 (IntAct/BioGRID) [PMID 26496610]; MRPL49 (BioGRID) [PMID 33961781]; MRPS23 (BioGRID) [PMID 33961781]; MTF1 (BioGRID) [PMID 28416769]; MYC (BioGRID) [PMID 35013218]; MYCN (BioGRID) [PMID 35013218].
HNRNPA1L2 interacts with MYLK2 (IntAct/BioGRID) [PMID 31980649]; NFATC4 (BioGRID) [PMID 33961781]; NKRF (IntAct/BioGRID) [PMID 30021884]; NOLC1 (IntAct/BioGRID) [PMID 30021884]; PAICS (IntAct/BioGRID) [PMID 26496610]; PARK7 (IntAct/BioGRID) [PMID 29128334]; PDHA1 (IntAct/BioGRID) [PMID 29128334]; PI15 (BioGRID) [PMID 33961781]; PISD (BioGRID) [PMID 33961781]; PNO1 (IntAct/BioGRID) [PMID 30021884]; PPT1 (BioGRID) [PMID 26217791]; PRC1 (BioGRID) [PMID 31586073]; PRR34 (BioGRID) [PMID 33961781]; PTK2 (BioGRID) [PMID 33961781]; PTPN6 (BioGRID) [PMID 28675297]; RAB1A (BioGRID) [PMID 22939629]; RBM39 (BioGRID) [PMID 28302793]; RECQL4 (BioGRID) [PMID 29229926]; RHNO1 (BioGRID) [PMID 33961781]; RPS25 (IntAct/BioGRID) [PMID 30021884]; RPS6KA3 (IntAct/BioGRID) [PMID 31980649]; SERPINH1 (BioGRID) [PMID 22939629]; SIRT1 (IntAct/BioGRID) [PMID 26496610]; SLFN11 (BioGRID) [PMID 33863777]; SMARCA4 (IntAct/BioGRID) [PMID 30021884].
HNRNPA1L2 interacts with SPRTN (BioGRID) [PMID 33567341]; SRC (IntAct/BioGRID) [PMID 31980649]; SSX4 (BioGRID) [PMID 33961781]; SSX4B (BioGRID) [PMID 33961781]; STARD9 (IntAct/BioGRID) [PMID 30021884]; STX18 (IntAct/BioGRID) [PMID 26496610]; SUMO2 (BioGRID) [PMID 32786267]; TEKT4P2 (BioGRID) [PMID 33961781]; TFCP2 (BioGRID) [PMID 31501420]; TGFBI (BioGRID) [PMID 33961781]; TMA7 (BioGRID) [PMID 33961781]; TMEM33 (BioGRID) [PMID 33961781]; TOX4 (IntAct/BioGRID) [PMID 26496610]; TRIB1 (IntAct/BioGRID) [PMID 26496610]; TRIM25 (IntAct) [PMID 22810585]; TRIM67 (BioGRID) [PMID 36215168]; TTN (IntAct/BioGRID) [PMID 30021884]; UBE2A (BioGRID) [PMID 28031328]; UBE2V2 (IntAct/BioGRID) [PMID 24981860]; UQCRQ (IntAct/BioGRID) [PMID 26496610]; WDR77 (BioGRID) [PMID 28977470]; XPNPEP3 (IntAct/BioGRID) [PMID 30021884]; YAP1 (BioGRID) [PMID 31501420].